negative regulation of granulocyte macrophage colony-stimulating factor production
Sus scrofa, Gene Ontology annotations

Any process that stops, prevents, or reduces the frequency, rate, or extent of granulocyte macrophage colony-stimulating factor production.

Identifier: GO:0032685
Synonyms: down regulation of granulocyte macrophage colony-stimulating factor production; down-regulation of granulocyte macrophage colony-stimulating factor production; downregulation of granulocyte macrophage colony-stimulating factor production; negative regulation of GM-CSF production; negative regulation of granulocyte macrophage colony stimulating factor production
Parent terms: is a negative regulation of cytokine production; is a regulation of granulocyte macrophage colony-stimulating factor production; is a negative regulation of protein metabolic process
Regulates: negatively regulates granulocyte macrophage colony-stimulating factor production
Aspect: biological process
Evidence codes: IEA electronic annotation

Genes annotated directly (1):
- CD84 (CD84 molecule): involved in, IEA
